BENZOTHIAZOLE
Homo sapiens, DSigDB

Evidence: text mining of abstracts

Genes named with it (3):
- APP (amyloid beta precursor protein): PMID 24900362, 20211565, 23719799, 21275403, 24316432
- CXCR1 (C-X-C motif chemokine receptor 1): PMID 21786376, 23903702, 24339020, 21604716, 20666381, 22738376
- SLC52A2 (solute carrier family 52 member 2): PMID 22100314, 23499504, 23747811, 23376248, 21332118
